Transcription factor: SPZ1 (spermatogenic leucine zipper 1)
Species: Homo sapiens
Database: ChEA3 tissue library, breast
Content: genes co-expressed with the factor in samples of this tissue

Co-expressed genes (300):
HIGD1AP17, OR2AQ1P, IFNWP4, RP11-23B5.2, AC018735.1, SPEM1, POLR3GP2, LL22NC03-84E4.11, FAM90A22, PNPLA1, RP11-567B20.1, RP11-46P12.1, OR10AA1P, SPEM2, RP11-537H15.4, NKX2-4, IGHEP1, RP11-56P9.6, RP11-446H18.1, STRADBP1, RP11-46D6.5, KRT18P38, RP11-61K20.1, RP11-344A7.1, AK6P1,
CTD-2037K23.1, RP11-301G19.2, RP11-191H23.1, XRCC6P5, ZNF660, FRMPD2B, RP11-46D6.4, AC017081.2, AC005154.7, LRRC74A, RPL7P22, PSORS1C1, POU4F3, USP17L8, RP11-811I15.1, CLEC4GP1, GSTA11P, PSORS1C2, MTCP1, RP11-72M10.4, RP11-384D10.1, TUBB1P1, DUX4L32, RP11-211A18.1, HMGB3P2,
RP11-586E1.1, OR5BJ1P, FAM90A4P, BST1, CTBP2P4, EIF4E1B, UGT3A1, SAPCD2P3, RP11-272G22.3, RP11-393N4.1, OR7E111P, TRIL, OR13K1P, RP11-81B10.2, AADACL3, RP3-422G23.4, AP000721.4, SLC35F4, RPS12P21, MST1L, MADCAM1, CTC-360J11.7, PFN1P12, TUBB8P11, CTD-2126E3.5,
RP11-485B17.10, ERG, RPL7P12, USP17L11, GLB1L, USP17L15, POLR3K, SUN3, HCAR2, HSPA12A, SLC1A7, GJB6, STX1A, PRPF38AP1, TP53TG5, LCE1A, TMEM72, CPQ, RP11-622O11.5, OR7E155P, BRCC3P1, KB-1027C11.4, TMEM238L, OXCT2, CH17-13I23.2,
NEXMIF, OR4C48P, CTD-2530H12.5, RP1-95L4.3, FRMPD2, USP17L17, RP11-59E19.3, RP11-432M8.12, RP11-687F6.4, NF1P8, RPL21P104, FRMPD3, USP17L9P, RP11-597D13.7, AC019109.1, TAF3, IZUMO2, PRELID3A, RP11-432M8.5, LDB1, NDST2, SLC60A2, IGKV1OR1-1, TLL2, MST1P2,
RYR3, RP11-321E2.2, SCIMP, THSD7B, SYT15, AC073465.1, RP11-67P15.1, KYNUP2, CLUH, RUNX3, WFDC3, RP3-336K20__B.2, RP11-1281K21.3, USP17L6P, MAGOH2P, CPNE6, OTUD4P1, AC009487.6, FAM90A24, RP1-40G4P.1, MPPE1P1, HMGB1P39, USP17L14P, USP17L16P, RP11-250H24.6,
CRAT, CHST5, DUX4L46, RP11-359B20.1, ARHGAP42P4, RLN3, SLC51B, PSMB3P2, ABC7-42404400C24.1, PFN1P4, NF1P6, MROH8, TUBB8P6, SLC13A3, ZNF473, PASK, SLC17A4, RP11-505K9.4, RP11-362I1.2, RP3-389A20.2, NKAIN3, POMGNT1, RP11-166N6.3, LHX9, AGMO,
USP17L10, PFN1P3, RP11-134E15.1, ARMH3, RPL3P11, CEACAM20, LRRC37A5P, GOLGA8VP, FAM90A2P, SYT6, OR10AK1P, AC012078.2, VNN3P, RP1-273G13.1, C5orf47, TUBB3P1, COQ6, OR7E108P, BUD23, RFTN2, FAM90A10, ZNF843, AFAP1, USP17L7, MLECP1,
ARHGAP42P5, ZNF543, KARS1P2, GS1-124K5.12, RP11-432M8.9, RP11-29O6.2, PNOC, FTLP6, RP11-62H7.2, TNFRSF9, TMUB2, MAK, ARPIN, CFAP68, RP4-756H11.5, RP11-640M9.4, AC004893.10, ZNF737, FAM90A9, LINC03041, FAM90A12, AC002310.10, HSD17B1, RP11-501C14.9, FAM90A26,
MST1, CTD-2006C1.13, TTC41P, RASGRP4, ZBTB8B, L1TD1, RPL6P25, RP1-34L19.1, RXRB, HSF5, NICN1, RP11-472B18.1, TUBB8P10, CH17-60O17.11, IGHVII-44-2D, USP17L2, SMCO4, ZNF583, MED15, TUBB8P5, LINC01347, MTND2P12, IGKV1OR2-118, MSS51, ANXA13,
TUBB4B, EBPL, TUBB8P3, ACER2, NUTF2P5, PPIL3, TUBB8P4, MAP1LC3C, CHRNA3, RP11-760D2.10, TCP11X3P, BHLHA15, CALHM1, EFHC1, CRIPTO, DUX4L47, REST, TUBB8P8, RP11-220D10.1, RP11-297L17.6, USP45, KLHL30, PIGBOS1, IFT25, GCK,
USP9YP4, LILRA5, RP11-1217F2.21, CFL1P1, ZNF226, RP11-241F15.1, DENND2A, RP4-777G9.1, AC026954.6, NPAS3, ABCB5, AC105342.1, PRR20A, PRR20B, PRR20D, PRR20E, RIMKLBP2, PRR23C, FAM161A, TUBB4AP1, ZFP37, MEAF6, DCAF11, LRRC37A15P, AC098824.6
